Disease: SPOAN syndrome
Species: Homo sapiens
Database: Alliance of Genome Resources disease annotations
Description: A neurodegenerative disease characterized by spastic paraplegia, axonal neuropathy, dysarthria, acoustic startle, and congenital optical atrophy and that has material basis in homozygous mutation in the KLC2 gene on chromosome 11q13.2.
Identifier: DOID:0060491
Synonyms: KLC2-RELATED CONDITION; spastic paraplegia, optic atrophy, and neuropathy; spastic paraplegia, optic atrophy, and neuropathy syndrome; spastic paraplegia, optic atropy, and neuropathy; spastic paraplegia, optic atropy, and neuropathy syndrome
Parent terms: is a autosomal recessive disease; is a syndrome; is a motor peripheral neuropathy; is a optic atrophy; is a paraplegia
Evidence codes: IAGP association of genotype and phenotype

Associated genes (1):
- KLC2 (kinesin light chain 2): implicated, IAGP
